# Idiopathic Generalized Epilepsy 9

Organism: Rattus norvegicus
Source: Rat Genome Database disease ontology annotations
Evidence codes: ISO sequence orthology

An idiopathic generalized epilepsy that has material basis in heterozygous mutation in the CACNB4 on chromosome 2q23.3.

Genes annotated directly (1):
- Cacnb4 (calcium voltage-gated channel auxiliary subunit beta 4): ISO from OMIM; ISO from ClinVar PMID:10762541

Identifier: DOID:9009314
Synonyms: EIG9
Parent terms: is a Idiopathic Generalized Epilepsy
